Anterior olfactory nucleus, medial part
Mus musculus, Enrichr library Allen Brain Atlas

Set type: genes expressed above or below the brain average in a brain structure
Resource: http://www.brain-map.org/

Up-regulated or higher (301):
Abca13, Abcc12, Acbd4, Acvr2b, Adamts18, Adnp, Afg2a, Aldh1b1, Ankrd1, Arhgef7, Asb7, Bbs10, Bcl11a, Bpifa2, Bub1b, C11ORF96, C14ORF80, C15ORF57, C17ORF58, C19ORF57, C19ORF68, C1ORF177, C1ORF52, C2ORF44, Cacna1d,
Cpb2, Cask, Casp9, Cbx5, Ccn1, Ccnd2, Cdc25c, Cdc42se1, Cdh16, Cdk18, Cdk4, Cemip2, Chd1l, Chic2, Cic, Cidea, Cinp, Cnih2, Cnr1, Cntrob, COMMD3-BMI1, Coq8a, Cox15, Cpne8, Cradd,
Crb1, Crisp2, Crmp1, Crtac1, Cryba4, Cryl1, Cth, Cxcr4, Cyb561d1, Cytip, Dcx, Derl3, Dlx2, Dmrt1, Dnajb9, Dnmt1, Dpp4, Dpy19l1, Dpys, Dscaml1, Efna4, Emid1, Emp1, Fam114a2, Fat3,
Fbln2, Fbxl6, Fgf4, Fgf8, Figla, Fjx1, Fosl2, Foxa3, Foxred2, Gabrr1, Gadd45g, Galnt4, Gata1, Gata2, Gatc, Gng4, Gnpda2, Golga4, Gpank1, Gpat2, Gpbp1l1, Gpr141, Gprc5a, Gse1, Gtf2h3,
Has2, Hcrtr2, Hes1, Hfm1, Hmgxb4, Hnf1a, Hnrnpab, Hoxa10, Ift74, Igsf21, Il1a, Il1rn, Imp4, Inhba, Ipo13, Ism1, Itga4, Itgbl1, Kank3, Kcna7, Kcnb2, Kctd20, Kif18b, Kiss1, Klhl14,
Krt15, Lcn6, Lcor, Lgr6, Liph, Lipt1, Lmln, LOC646862, Lrr1, Lyg2, Man2b2, Mas1, Mcph1, Med11, Mgat4c, Mki67, Mmp13, Mmp7, Ms4a2, Mybl1, Myo15a, Nab1, Nasp, Nav1, Ncapg2,
Ncor1, Ndst4, Nectin1, Nedd9, Nemp2, Nfia, Ngf, Nhp2, Noc2l, Npc1l1, Nr0b1, Nr2e1, Ntpcr, Nup155, Nxph2, Oc90, Or10c1, Or10w1, Or13j1, OR1L6, Or1q1, Osmr, Osr2, Otoa, Otos,
Otx1, Oxtr, Palm3, Pbx3, Pcdha5, Pcdha9, Pcdhb5, Pck1, Pcmtd1, Pcsk5, Pdcd5, Pde6b, Pdgfc, Pgap1, Pglyrp3, Phf2, Phka1, Pid1, Pigb, Pkp4, Pla2g4c, Plekha2, Plin1, Ccn3, Plxna3,
Plxnb2, Pnrc1, Pou3f4, Ppfibp1, Pramel13, Prap1, Prc1, Prim1, Prom1, Prom2, Prpsap1, Ptger2, Ptges, Ptgs1, Ptn, Ptp4a1, Ptp4a3, Ptprh, Rab22a, Rab44, Rarb, Rasa2, Rcvrn, Rftn1, Rims4,
Rnasel, Robo2, Rwdd4a, S100g, S1pr3, Scn10a, Sec24d, Sec61a2, Sla, Septin1, Slc12a1, Slc22a14, Slc26a3, Slc26a5, Slc9a9, Slitrk4, Sncaip, Socs3, Sox11, Sox4, Sp8, Spag11b, Spata13, St3gal1, Stard5,
Stk32b, Stx17, Taf12, Tbc1d10c, Tbx2, Tbx6, Tcf3, Tchhl1, Polk, Tgm6, Thbs4, Tkt, Tmem121, Tmem240, Tmem245, Tmem40, Tmtc2, Tmtc3, Tnfrsf8, Top2a, Tpbg, Trim40, Trim55, Trip6, Trpc4,
Tshb, Tshr, Ttll10, Usp21, Ust, Vamp2, Vcl, Vhl, Vstm2b, Wnt7b, Xkr4, Xpc, Ybx1, Ydjc, Yes1, Zbtb40, Zdhhc13, Zeb2, Zfp3, Zfp57, Zfp64, Zfp661, Zfp90, Zfr, ZNF595,
ZNF839

Down-regulated or lower (300):
Acadvl, Acsm5, Adamts3, Adcy7, Adpgk, Adss1, Aebp1, Agmat, Akap12, Aldoc, Ampd2, Angptl6, Ankrd24, Ankrd55, Apeh, Apobr, Arap1, Arhgap9, Arhgef40, Arrdc1, As3mt, Tat, Atmin, Atp13a4, Atp1a4,
Atp4a, B3gnt7, Batf3, Bcl2l14, Bend6, Blmh, Bmp15, Bpifc, Btbd2, Btd, C11ORF63, C11ORF74, C16ORF70, C2cd2, C4ORF50, C5ar1, C6ORF165, C9ORF117, Ca5a, Card9, Casq1, Ccdc54, Ccdc68, Ccdc92, Ccnd3,
Cd40, Cd46, Cd55, Cdk1, Cenpw, Cep350, Cfap57, Cfl2, Ciao1, Cited1, Clcn5, Clic6, Cmtm3, Col15a1, Col4a5, Commd5, Coq6, Crebl2, Crot, Cryba1, Crybb2, Crygc, Crygs, Cstb, Cubn,
Cyp26b1, CYP4A22, Dbp, Dnajc1, Dsn1, DUSP13, Dynlt5, Eci1, Eci2, Edem3, Efemp2, Elovl5, Emb, Entpd3, Epgn, Ephb2, Ephb4, Ercc6l, Esrp2, Exosc4, F13b, F2r, Faim, Fam120b, Fam149a,
Fan1, Fbln5, Fbxw8, Fdxr, Fggy, Flnb, Fntb, Foxo4, Frrs1, Fsd1l, Fsip1, Gbp4, Gemin7, Ggct, Gins4, Gjb6, Glb1, Glb1l2, Glrx5, Gpld1, Greb1, Grk2, Gsto2, Gtf2h4, Hcrtr1,
Hdhd3, Herc6, Hes7, Hlx, Hmx3, Hoxc11, Hpn, Hspa4l, Hspb8, Ido1, Igfals, Il13ra2, Il1r1, Il6st, Ino80d, Itprip, Jam2, Kbtbd2, Kcne2, Kcnj16, Kcnmb2, KIAA1751, Kif6, Lamtor2, Lat,
Ldhd, Letmd1, Lipt2, LOC100130301, LOC100652824, Lrat, Lrfn5, Lrrc52, Lrrcc1, Lsm2, Ltbp3, Ly6g5b, M6pr, Mab21l1, Mad1l1, Maea, Magee2, Manea, Gckr, Marchf1, Mastl, Mcat, Mcc, Mepe, Mlxipl,
Mpp4, Mrap2, Mrpl47, Msgn1, Msl1, Msto1, Naa50, Ncr1, Nfic, Nfkbie, Nodal, Nuak2, Nudt12, Nxn, Nxt2, Nynrin, Ofd1, Oprk1, Or11h6, Or2b11, Or51d1, Or51s1, Or6a2, Or6s1, Or9q1,
Osbpl1a, Osbpl9, Otp, Otx2, P4ha3, Pals1, Parp4, Patl2, Pcnx3, Pdcd2, Pepd, Plaat3, Plcb4, Plekhg6, Plin5, Pno1, Pnpla7, Poglut1, Polm, Pparg, Prelp, Prodh2, Ptpmt1, Ptprcap, Rbms3,
Rcan3, Rdm1, Recql4, Rnf115, Rragb, Rtp2, Rtp4, Samd4, Sdsl, Serping1, Sfxn4, Sinhcaf, Slc16a6, Slc17a3, Slc19a3, Slc1a6, Slc27a2, Slc2a5, Slc35e4, Slc39a8, Slc4a2, Slco4a1, Smo, Snrnp25, Sntn,
Snx31, Spag6, Spata4, Spink8, Sstr5, Stap2, Stard10, Stat1, Stat5a, Stil, Stmn4, Styk1, Syt8, Taf13, Terf2ip, Timm17b, Tmem106a, Tmem126b, Tmem160, Tmem208, Tmprss4, Tns2, Traf2, Trappc3, Trim28,
Tsc22d4, Tshz2, Tspan10, Tspan17, Ttc21a, Ttc39a, Txlna, Ucp3, Unc119b, Vat1l, Vdr, Washc4, Whrn, Yars1, Yipf2, Yju2, Zfp37, Zfp512, Zfp521, Zkscan2, ZNF175, ZNF334, ZNF35, ZNF665, Znhit6
